Organism: Homo sapiens
Source: Probes & Drugs

Targets (5):
- MURB: covalent
- MURE: covalent
- CAVIN4 (caveolae associated protein 4): covalent
- METAP1 (methionyl aminopeptidase 1): covalent
- MURD: covalent

Compound: PD138944
